age related macular degeneration 2
Homo sapiens, GenCC gene-disease validity submissions

Identifier: MONDO:0007932

Genes (1):
- ABCA4 (ATP binding cassette subfamily A member 4): limited (autosomal dominant, PanelApp Australia) PMID:9295268 PMID:10396622

Shown not to apply (1):
- ABCA4 : disputed evidence (autosomal dominant, ClinGen) PMID:9295268 PMID:10396622
